Organism: Mus musculus
Source: Mouse Genome Informatics, Mammalian Phenotype annotations of single-gene genotypes

Genes whose perturbation gives this phenotype (1):
- Nfix (nuclear factor I/X): Nfix<tm1.1Rmg>/Nfix<+> PMID:30503862

Phenotype: increased cingulate cortex size
greater size of the thick belt of cortex encircling the corpus callosum that responsible for producing emotional responses to physical sensations of pain and for cognitive control
Identifier: MP:0012473
Parent terms: is a abnormal cingulate cortex morphology
